Organism: Homo sapiens
Source: Rat Genome Database disease ontology annotations
Evidence codes: IAGP association of genotype and phenotype

Genes annotated directly (3):
- FCGR2A (Fc gamma receptor IIa): IAGP PMID:19129718
- KEL (Kell metallo-endopeptidase (Kell blood group)): IAGP from ClinVar PMID:25741868
- SLC14A1 (solute carrier family 14 member 1 (Kidd blood group)): IAGP from ClinVar

Further genes annotated to more specific terms (78):
- GBA1 (glucosylceramidase beta 1)
- CALCRL (calcitonin receptor like receptor)
- FOXC2 (forkhead box C2)
- CCBE1 (collagen and calcium binding EGF domains 1)
- CTSA (cathepsin A)
- SMARCB1 (SWI/SNF related BAF chromatin remodeling complex subunit B1)
- MDFIC (MyoD family inhibitor domain containing)
- FZD6 (frizzled class receptor 6)
- FOXP3 (forkhead box P3)
- TK2 (thymidine kinase 2)
- DNAH14 (dynein axonemal heavy chain 14)
- TRIO (trio Rho guanine nucleotide exchange factor)
- ADAMTS3 (ADAM metallopeptidase with thrombospondin type 1 motif 3)
- NEU1 (neuraminidase 1)
- ALB (albumin)
- LBR (lamin B receptor)
- CHRNA1 (cholinergic receptor nicotinic alpha 1 subunit)
- WDR44 (WD repeat domain 44)
- HBA2 (hemoglobin subunit alpha 2)
- FLVCR1 (FLVCR choline and heme transporter 1)
- FLT4 (fms related receptor tyrosine kinase 4)
- PIEZO1 (piezo type mechanosensitive ion channel component 1 (Er blood group))
- SFTPA1 (surfactant protein A1)
- PRKAR1A (protein kinase cAMP-dependent type I regulatory subunit alpha)
- SEC23B (SEC23 homolog B, COPII component)
- LARS2 (leucyl-tRNA synthetase 2, mitochondrial)
- RAPSN (receptor associated protein of the synapse)
- MYOM1 (myomesin 1)
- SLC12A1 (solute carrier family 12 member 1)
- GUSB (glucuronidase beta)
- NSD1 (nuclear receptor binding SET domain protein 1)
- MYRF (myelin regulatory factor)
- RYR3 (ryanodine receptor 3)
- CDC42 (cell division cycle 42)
- COL1A1 (collagen type I alpha 1 chain)
- MYBPHL (myosin binding protein H like)
- GALNT14 (polypeptide N-acetylgalactosaminyltransferase 14)
- RIT1 (Ras like without CAAX 1)
- SHOC2 (SHOC2 leucine rich repeat scaffold protein)
- UGT1A1 (UDP glucuronosyltransferase family 1 member A1)
- SLC26A3 (solute carrier family 26 member 3)
- SOS1 (SOS Ras/Rac guanine nucleotide exchange factor 1)
- EPHB4 (EPH receptor B4)
- HBB (hemoglobin subunit beta)
- DHCR24 (24-dehydrocholesterol reductase)
- NOTCH2 (notch receptor 2)
- CBL (Cbl proto-oncogene)
- NKX2-5 (NK2 homeobox 5)
- PTPN11 (protein tyrosine phosphatase non-receptor type 11)
- SVOPL (SVOP like)
- NEB (nebulin)
- LZTR1 (leucine zipper like post translational regulator 1)
- THSD1 (thrombospondin type 1 domain containing 1)
- SUFU (SUFU negative regulator of hedgehog signaling)
- CLN5 (CLN5 lysosomal BMP synthase)
- EHBP1L1 (EH domain binding protein 1 like 1)
- MOCS3 (molybdenum cofactor synthesis 3)
- VPS13D (vacuolar protein sorting 13 homolog D)
- MGAT2 (alpha-1,6-mannosyl-glycoprotein 2-beta-N-acetylglucosaminyltransferase)
- ARID1A (AT-rich interaction domain 1A)
- PAFAH1B1 (platelet activating factor acetylhydrolase 1b regulatory subunit 1)
- ARSL (arylsulfatase L)
- FEN1 (flap structure-specific endonuclease 1)
- ROCK2 (Rho associated coiled-coil containing protein kinase 2)
- RYR1 (ryanodine receptor 1)
- CDAN1 (codanin 1)
- ARID1B (AT-rich interaction domain 1B)
- AARS2 (alanyl-tRNA synthetase 2, mitochondrial)
- UBN1 (ubinuclein 1)
- PRPF19 (pre-mRNA processing factor 19)
- CFTR (CF transmembrane conductance regulator)
- SLC17A5 (solute carrier family 17 member 5)
- KIF19 (kinesin family member 19)
- MYO18A (myosin XVIIIA)
- ASCC1 (activating signal cointegrator 1 complex subunit 1)
- GLDN (gliomedin)
- ACTA1 (actin alpha 1, skeletal muscle)
- SERPINA11 (serpin family A member 11)

Disease: hemolytic disease of the fetus
A microcytic anemia that is characterized by Rho(D) incompatibility, which may develop when a woman with Rh-negative blood is impregnated by an individual with Rh-positive blood and conceives a fetus with Rh-positive blood, sometimes resulting in hemolysis.
Identifier: DOID:1098
Synonyms: alloimmune HDFN; EF - erythroblastosis foetalis; Erythroblastosis Fetali; Erythroblastosis Fetalis; fetal erythroblastosis; haemolytic disease due to rhesus isoimmunisation
Parent terms: is a microcytic anemia; is a immune system disease; is a Fetal Diseases; is a Infant, Newborn, Diseases
Child terms with annotated genes: kernicterus (1); Hydrops Fetalis (77)
